negative regulation of intracellular signal transduction
Rattus norvegicus, Gene Ontology annotations

Any process that stops, prevents or reduces the frequency, rate or extent of intracellular signal transduction.

Identifier: GO:1902532
Synonyms: down regulation of intracellular signal transduction; down regulation of intracellular signaling chain; down-regulation of intracellular signal transduction; down-regulation of intracellular signaling chain; downregulation of intracellular signal transduction; downregulation of intracellular signaling chain
Parent terms: is a negative regulation of signal transduction; is a regulation of intracellular signal transduction
Regulates: negatively regulates intracellular signal transduction
Child terms with annotated genes: negative regulation of TOR signaling (75); negative regulation of intracellular steroid hormone receptor signaling pathway (45); negative regulation of hippo signaling (26); negative regulation of peroxisome proliferator activated receptor signaling pathway (9); negative regulation of cytoplasmic pattern recognition receptor signaling pathway (64); negative regulation of canonical NF-kappaB signal transduction (110); negative regulation of MAPK cascade (186); negative regulation of retinoic acid receptor signaling pathway (8); negative regulation of calcium-mediated signaling (27); negative regulation of small GTPase mediated signal transduction (75); negative regulation of phosphatidylinositol 3-kinase/protein kinase B signal transduction (85); negative regulation of SMAD protein signal transduction (41); negative regulation of stress-activated protein kinase signaling cascade (11); negative regulation of vitamin D receptor signaling pathway (2); negative regulation of protein kinase C signaling (1); negative regulation of nitric oxide-cGMP mediated signal transduction (9); negative regulation of cAMP/PKA signal transduction (30); negative regulation of phospholipase C/protein kinase C signal transduction (4); negative regulation of endoplasmic reticulum unfolded protein response (20); negative regulation of non-canonical NF-kappaB signal transduction (46); negative regulation of signal transduction by p53 class mediator (43); negative regulation of cell cycle checkpoint (8); negative regulation of hypoxia-inducible factor-1alpha signaling pathway (3); negative regulation of SREBP signaling pathway (3); negative regulation of intrinsic apoptotic signaling pathway (127)
Aspect: biological process
Further genes annotated only to more specific terms: 829
Evidence codes: IDA direct assay; IEA electronic annotation; IMP mutant phenotype; ISO sequence orthology; ISS sequence or structural similarity

Genes annotated directly (9):
- Hacd3 (3-hydroxyacyl-CoA dehydratase 3): involved in, IEA; ISO
- Lyn (LYN proto-oncogene, Src family tyrosine kinase): involved in, ISS; ISO
- Mir146a (microRNA 146a): acts upstream of, ISO | involved in, ISO
- Mir1a-1 (microRNA 1a-1): involved in, IDA (occurs in regular ventricular cardiac myocyte; has input NFAT protein) PMID:19188439
- Mir92b (microRNA 92b): acts upstream of, ISO
- Phlpp1 (PH domain and leucine rich repeat protein phosphatase 1): involved in, IMP PMID:20819118
- Slc8a1 (solute carrier family 8 member A1): acts upstream of or within, ISO
- Slc8a3 (solute carrier family 8 member A3): acts upstream of or within, ISO
- Spred2 (sprouty-related, EVH1 domain containing 2): involved in, IEA; ISO

Genes annotated directly: involved in, ISO (5):
Ctnnd1, Lilrb4, Mir138-1, Mir138-2, Spred1

Genes annotated directly: involved in, IEA (8):
- AABR07001519.1
- Abl1 (ABL proto-oncogene 1, non-receptor tyrosine kinase)
- Abl2 (ABL proto-oncogene 2, non-receptor tyrosine kinase)
- Chrna7 (cholinergic receptor nicotinic alpha 7 subunit)
- Flcn (folliculin)
- Itch (itchy E3 ubiquitin protein ligase)
- Rnf167 (ring finger protein 167)
- Wfs1 (wolframin ER transmembrane glycoprotein)
